Cerebro-costo-mandibular syndrome
Homo sapiens, Enrichr library Rare Diseases AutoRIF Gene Lists

Set type: genes associated with a disease
Resource: https://amp.pharm.mssm.edu/geneshot/

Genes (9):
GSC, HP, MYF5, RUNX2, SNRPB, SNRPF, SNRPN, STAR, TCOF1
